# STK25 (serine/threonine kinase 25)

Organism: Homo sapiens
Source: KEA3, HIPPIE library
Content: binding partners from HIPPIE

Interacting proteins (176):
NEFH RPL23 PSMD3 CCT3 RUVBL2 RPS24 ACTBL2 PPP2CA STK24 ATAD3A PSMC6 S100A9 STK26 PPP2R1B STRN PSMB2 RAN HNRNPH3 ACAD11 MCCC2 HSPA9 MYL6 SPTBN2 YWHAZ HSPH1
SLC25A6 CPVL SLC25A5 RPL12 MTMR6 PRDX1 PSMC2 PSMD13 VIM GFAP UBE2D3 PSMA7 PPP2R1A PSMD2 PSMD4 MFHAS1 HSCB FGFR1OP2 MYH9 PSMD1 CCT8 PGCKA1 RPL37A ACACA PSMB6
AIFM1 RPL31 TPRKB CCNDBP1 HBS1L RPS14 MOB4 PGAM5 RPL35 CCT4 RPS27 RPS2 CCT5 IRS4 S100A7 DCD PRKDC DYNLL1 HSPD1 PBX2 NOP58 NHERF1 PTPN13 STK25 C1QBP
SIKE1 ALB CTTNBP2 PSMD6 CTTNBP2NL RPS27A CEP70 RPL19 PSMC3 CCT2 HSPA5 RPS29 LRRK2 TUBB4B MAPK9 HSP90AB1 KIF20A RPL38 ZDHHC17 ATP2A2 LAGE3 APP PRSS3 ZNF598 PSMC5
TIMM50 MCCC1 EIF4A3 PSMD12 RPS3 TAOK2 PDCD10 TRAF3IP3 MTPAP CCM2 RPL22 CAB39 HRNR HNRNPU RPL24 NEDD4 PSMA5 CNP FAU S100A8 RPS11 PPP2R2A STRN3 ACACB ARV1
CAP1 CHN2 H1-2 CDC37 PSMC1 MOS HSPA4 FUS HSPA4L PSMD11 GOLGA2 RPL28 PSMB1 TUFM PSMA6 SLC25A3 TUBB2B RPS4X ARL13B BAG2 HSP90AA1 TAOK1 RPS27L CCT6A CCT7
FAS SLMAP HSPA8 STRN4 H1-5 ATP5F1A IKBKG RPS6 RCN2 EWSR1 OTUB2 PSMD14 GORASP1 RPL23A PICALM KRT90P CAD TCP1 HNRNPA2B1 PKM PSMB5 RPS3A HSPA2 PPP2CB H1-10
RPS23
